Organism: Mus musculus
Source: miEAA, GO Annotations indirect mature

microRNAs (446):
mmu-let-7a-5p, mmu-let-7b-5p, mmu-let-7c-5p, mmu-let-7d-5p, mmu-let-7e-5p, mmu-let-7f-5p, mmu-let-7g-5p, mmu-let-7i-5p, mmu-miR-101a-3p, mmu-miR-101b-3p, mmu-miR-105, mmu-miR-106a-5p, mmu-miR-106b-5p, mmu-miR-107-3p, mmu-miR-10a-3p, mmu-miR-10a-5p, mmu-miR-10b-5p, mmu-miR-1187, mmu-miR-1191a, mmu-miR-1192, mmu-miR-1195, mmu-miR-1198-5p, mmu-miR-1199-5p, mmu-miR-122-5p, mmu-miR-124-3p,
mmu-miR-124-5p, mmu-miR-1249-3p, mmu-miR-1251-5p, mmu-miR-125a-5p, mmu-miR-125b-1-3p, mmu-miR-125b-2-3p, mmu-miR-125b-5p, mmu-miR-1264-3p, mmu-miR-126a-3p, mmu-miR-126a-5p, mmu-miR-127-3p, mmu-miR-128-3p, mmu-miR-129-1-3p, mmu-miR-129-2-3p, mmu-miR-129-5p, mmu-miR-1298-5p, mmu-miR-130a-3p, mmu-miR-130b-3p, mmu-miR-132-3p, mmu-miR-133a-3p, mmu-miR-133a-5p, mmu-miR-134-5p, mmu-miR-135a-2-3p, mmu-miR-135a-5p, mmu-miR-136-5p,
mmu-miR-137-3p, mmu-miR-138-5p, mmu-miR-139-5p, mmu-miR-140-3p, mmu-miR-140-5p, mmu-miR-141-3p, mmu-miR-142a-3p, mmu-miR-142a-5p, mmu-miR-144-3p, mmu-miR-145a-5p, mmu-miR-146a-5p, mmu-miR-146b-5p, mmu-miR-148a-3p, mmu-miR-148b-3p, mmu-miR-149-5p, mmu-miR-150-5p, mmu-miR-151-5p, mmu-miR-152-3p, mmu-miR-153-3p, mmu-miR-155-3p, mmu-miR-155-5p, mmu-miR-15a-5p, mmu-miR-15b-5p, mmu-miR-16-5p, mmu-miR-17-3p,
mmu-miR-17-5p, mmu-miR-181a-5p, mmu-miR-181c-3p, mmu-miR-182-5p, mmu-miR-183-5p, mmu-miR-1839-5p, mmu-miR-1843a-3p, mmu-miR-1843b-5p, mmu-miR-185-5p, mmu-miR-186-5p, mmu-miR-188-5p, mmu-miR-1892, mmu-miR-1894-3p, mmu-miR-1894-5p, mmu-miR-1896, mmu-miR-1897-5p, mmu-miR-18a-5p, mmu-miR-1902, mmu-miR-1907, mmu-miR-190a-5p, mmu-miR-1912-3p, mmu-miR-1928, mmu-miR-1929-5p, mmu-miR-1933-3p, mmu-miR-1941-5p,
mmu-miR-1943-5p, mmu-miR-1946a, mmu-miR-1948-3p, mmu-miR-1952, mmu-miR-1954, mmu-miR-1955-5p, mmu-miR-195a-5p, mmu-miR-1960, mmu-miR-1961, mmu-miR-1962, mmu-miR-1964-5p, mmu-miR-196a-5p, mmu-miR-1971, mmu-miR-1981-5p, mmu-miR-1983, mmu-miR-199a-3p, mmu-miR-199a-5p, mmu-miR-19b-3p, mmu-miR-1a-3p, mmu-miR-1b-5p, mmu-miR-200a-3p, mmu-miR-200b-3p, mmu-miR-200c-3p, mmu-miR-202-3p, mmu-miR-202-5p,
mmu-miR-203-3p, mmu-miR-204-5p, mmu-miR-205-5p, mmu-miR-206-3p, mmu-miR-208a-3p, mmu-miR-208a-5p, mmu-miR-208b-3p, mmu-miR-20a-5p, mmu-miR-20b-5p, mmu-miR-210-3p, mmu-miR-211-5p, mmu-miR-212-3p, mmu-miR-214-3p, mmu-miR-216a-5p, mmu-miR-216b-5p, mmu-miR-219a-5p, mmu-miR-21a-5p, mmu-miR-22-3p, mmu-miR-221-3p, mmu-miR-222-3p, mmu-miR-223-3p, mmu-miR-224-5p, mmu-miR-23a-3p, mmu-miR-23b-3p, mmu-miR-23b-5p,
mmu-miR-24-3p, mmu-miR-26a-5p, mmu-miR-26b-5p, mmu-miR-27a-3p, mmu-miR-27a-5p, mmu-miR-27b-3p, mmu-miR-28b, mmu-miR-28c, mmu-miR-290a-5p, mmu-miR-291a-3p, mmu-miR-291b-3p, mmu-miR-292a-5p, mmu-miR-294-3p, mmu-miR-294-5p, mmu-miR-295-3p, mmu-miR-295-5p, mmu-miR-296-3p, mmu-miR-296-5p, mmu-miR-297a-5p, mmu-miR-297b-3p, mmu-miR-297b-5p, mmu-miR-297c-5p, mmu-miR-298-5p, mmu-miR-29a-3p, mmu-miR-29b-1-5p,
mmu-miR-29b-3p, mmu-miR-29c-3p, mmu-miR-300-3p, mmu-miR-301a-3p, mmu-miR-301b-3p, mmu-miR-302a-3p, mmu-miR-302b-3p, mmu-miR-302d-3p, mmu-miR-3057-5p, mmu-miR-3058-5p, mmu-miR-3060-3p, mmu-miR-3061-3p, mmu-miR-3062-5p, mmu-miR-3064-3p, mmu-miR-3064-5p, mmu-miR-3065-5p, mmu-miR-3067-5p, mmu-miR-3073a-5p, mmu-miR-3074-1-3p, mmu-miR-3074-5p, mmu-miR-3076-5p, mmu-miR-3081-3p, mmu-miR-3082-3p, mmu-miR-3082-5p, mmu-miR-3084-3p,
mmu-miR-3085-3p, mmu-miR-3086-3p, mmu-miR-3087-3p, mmu-miR-3089-5p, mmu-miR-3090-3p, mmu-miR-3093-5p, mmu-miR-3095-5p, mmu-miR-3097-3p, mmu-miR-3098-3p, mmu-miR-30a-5p, mmu-miR-30b-5p, mmu-miR-30c-5p, mmu-miR-30d-5p, mmu-miR-30e-5p, mmu-miR-31-5p, mmu-miR-3101-5p, mmu-miR-3102-3p, mmu-miR-3108-5p, mmu-miR-3109-3p, mmu-miR-3110-5p, mmu-miR-3113-5p, mmu-miR-320-3p, mmu-miR-322-5p, mmu-miR-324-3p, mmu-miR-325-3p,
mmu-miR-326-3p, mmu-miR-327, mmu-miR-329-3p, mmu-miR-330-5p, mmu-miR-335-3p, mmu-miR-339-5p, mmu-miR-340-5p, mmu-miR-342-3p, mmu-miR-343, mmu-miR-344b-3p, mmu-miR-344d-3p, mmu-miR-344e-3p, mmu-miR-344f-3p, mmu-miR-344f-5p, mmu-miR-3470b, mmu-miR-3471, mmu-miR-3473a, mmu-miR-3473c, mmu-miR-3475-3p, mmu-miR-34a-3p, mmu-miR-34a-5p, mmu-miR-34b-3p, mmu-miR-34b-5p, mmu-miR-34c-5p, mmu-miR-350-3p,
mmu-miR-351-5p, mmu-miR-3572-3p, mmu-miR-361-5p, mmu-miR-362-3p, mmu-miR-362-5p, mmu-miR-363-3p, mmu-miR-363-5p, mmu-miR-369-3p, mmu-miR-374b-5p, mmu-miR-375-3p, mmu-miR-376b-3p, mmu-miR-376c-3p, mmu-miR-377-3p, mmu-miR-378a-3p, mmu-miR-380-3p, mmu-miR-381-3p, mmu-miR-384-5p, mmu-miR-3963, mmu-miR-3964, mmu-miR-3965, mmu-miR-3968, mmu-miR-3969, mmu-miR-3970, mmu-miR-3971, mmu-miR-409-3p,
mmu-miR-410-3p, mmu-miR-412-3p, mmu-miR-425-5p, mmu-miR-429-3p, mmu-miR-448-3p, mmu-miR-449a-5p, mmu-miR-451a, mmu-miR-452-5p, mmu-miR-455-3p, mmu-miR-465a-3p, mmu-miR-465a-5p, mmu-miR-465b-3p, mmu-miR-465b-5p, mmu-miR-465c-3p, mmu-miR-465c-5p, mmu-miR-466a-3p, mmu-miR-466a-5p, mmu-miR-466b-3p, mmu-miR-466b-5p, mmu-miR-466c-3p, mmu-miR-466c-5p, mmu-miR-466d-3p, mmu-miR-466d-5p, mmu-miR-466e-3p, mmu-miR-466e-5p,
mmu-miR-466f, mmu-miR-466f-3p, mmu-miR-466h-3p, mmu-miR-466h-5p, mmu-miR-466i-3p, mmu-miR-466i-5p, mmu-miR-466j, mmu-miR-466k, mmu-miR-466l-3p, mmu-miR-466l-5p, mmu-miR-466m-3p, mmu-miR-466m-5p, mmu-miR-466n-3p, mmu-miR-466n-5p, mmu-miR-466o-3p, mmu-miR-466o-5p, mmu-miR-466p-3p, mmu-miR-466p-5p, mmu-miR-466q, mmu-miR-467b-5p, mmu-miR-467e-5p, mmu-miR-467f, mmu-miR-467g, mmu-miR-467h, mmu-miR-470-5p,
mmu-miR-471-5p, mmu-miR-485-5p, mmu-miR-486a-5p, mmu-miR-490-3p, mmu-miR-490-5p, mmu-miR-493-3p, mmu-miR-494-3p, mmu-miR-495-3p, mmu-miR-497a-5p, mmu-miR-497b, mmu-miR-499-5p, mmu-miR-501-5p, mmu-miR-503-5p, mmu-miR-504-5p, mmu-miR-5098, mmu-miR-5101, mmu-miR-5107-5p, mmu-miR-511-3p, mmu-miR-5110, mmu-miR-5112, mmu-miR-5113, mmu-miR-5114, mmu-miR-5119, mmu-miR-5120, mmu-miR-5125,
mmu-miR-5130, mmu-miR-5132-5p, mmu-miR-5133, mmu-miR-5135, mmu-miR-539-3p, mmu-miR-539-5p, mmu-miR-540-3p, mmu-miR-541-5p, mmu-miR-543-3p, mmu-miR-544-3p, mmu-miR-546, mmu-miR-547-3p, mmu-miR-568, mmu-miR-574-5p, mmu-miR-582-5p, mmu-miR-590-3p, mmu-miR-590-5p, mmu-miR-615-3p, mmu-miR-615-5p, mmu-miR-653-5p, mmu-miR-654-3p, mmu-miR-664-3p, mmu-miR-665-3p, mmu-miR-668-3p, mmu-miR-669b-5p,
mmu-miR-669c-3p, mmu-miR-669d-5p, mmu-miR-669f-3p, mmu-miR-669h-5p, mmu-miR-669i, mmu-miR-669j, mmu-miR-669m-3p, mmu-miR-669m-5p, mmu-miR-670-5p, mmu-miR-671-3p, mmu-miR-672-3p, mmu-miR-672-5p, mmu-miR-675-3p, mmu-miR-677-5p, mmu-miR-683, mmu-miR-684, mmu-miR-686, mmu-miR-687, mmu-miR-690, mmu-miR-691, mmu-miR-692, mmu-miR-6927-3p, mmu-miR-693-3p, mmu-miR-693-5p, mmu-miR-694,
mmu-miR-6945-3p, mmu-miR-6951-5p, mmu-miR-696, mmu-miR-698-3p, mmu-miR-7013-3p, mmu-miR-7026-5p, mmu-miR-703, mmu-miR-7035-3p, mmu-miR-7042-3p, mmu-miR-706, mmu-miR-709, mmu-miR-712-5p, mmu-miR-717, mmu-miR-721, mmu-miR-7217-5p, mmu-miR-7233-3p, mmu-miR-741-3p, mmu-miR-742-3p, mmu-miR-743a-3p, mmu-miR-743b-3p, mmu-miR-743b-5p, mmu-miR-7578, mmu-miR-758-3p, mmu-miR-759, mmu-miR-760-3p,
mmu-miR-760-5p, mmu-miR-764-3p, mmu-miR-7648-5p, mmu-miR-7a-5p, mmu-miR-7b-5p, mmu-miR-802-5p, mmu-miR-804, mmu-miR-871-5p, mmu-miR-875-5p, mmu-miR-876-3p, mmu-miR-876-5p, mmu-miR-877-5p, mmu-miR-879-5p, mmu-miR-882, mmu-miR-883a-3p, mmu-miR-883b-3p, mmu-miR-9-5p, mmu-miR-92a-3p, mmu-miR-93-5p, mmu-miR-96-5p, mmu-miR-98-5p

microRNA set: sequence-specific DNA binding (GO:0043565)
